Organism: Bos taurus
Source: Gene Ontology annotations
Aspect: cellular component
Evidence codes: IBA biological aspect of ancestor; IEA electronic annotation; ISS sequence or structural similarity

Genes annotated directly (9):
- A0A3Q1MFW6: part of, IBA
- A0A3Q1MGF7: part of, IBA
- CDC5L (cell division cycle 5 like): colocalizes with, ISS; IEA
- HELB (DNA helicase B): colocalizes with, IEA
- PLRG1 (pleiotropic regulator 1): colocalizes with, ISS; IEA
- PRPF19: colocalizes with, ISS; IEA
- SMARCAL1 (SWI/SNF related, matrix associated, actin dependent regulator of chromatin, subfamily a like 1): colocalizes with, ISS
- TONSL (tonsoku like, DNA repair protein): colocalizes with, IEA; ISS
- XPA: colocalizes with, IEA

GO term: DNA replication factor A complex
A conserved heterotrimeric complex that binds nonspecifically to single-stranded DNA and is required for multiple processes in eukaryotic DNA metabolism, including DNA replication, DNA repair, and recombination. In all eukaryotic organisms examined the complex is composed of subunits of approximately 70, 30, and 14 kDa.
Identifier: GO:0005662
Synonyms: replication protein A; RPA
Parent terms: is a nuclear protein-containing complex; part of nuclear replisome
